intralumenal vesicle formation
Aspergillus nidulans FGSC A4, Gene Ontology annotations

The invagination of the endosome membrane and resulting formation of a vesicle within the lumen of the endosome.

Identifier: GO:0070676
Synonyms: endosome membrane budding
Parent terms: is a vesicle budding from membrane; is a endosome organization
Aspect: biological process
Evidence codes: IEA electronic annotation

Genes annotated directly: involved in, IEA (4):
ANIA_03061 ANIA_06898 ANIA_06920 snf7
